OSSIFICATION OF THE POSTERIOR LONGITUDINAL LIGAMENT OF SPINE
Homo sapiens, DisGeNET, all sources

UMLS: C1865343
Class: Disease or Syndrome

Score 0.3 or more (1):
ENPP1

Score 0.1 to 0.3 (2):
CCDC91, LINC02398

Score below 0.1, mostly text-mined (23):
BMP2, RUNX2, GJA1, VDR, BMP4, COL6A1, DCN, ESR1, IL1B, IL15RA, LSS, P2RY1, P2RY6, PTH, SOX9, OPLL, EIF2AK3, SOST, VKORC1, IL17RC, CREB3L1, RSPO2, CA13
